Organism: Homo sapiens
Source: Probes & Drugs

Targets (4):
- ENPP2 (ectonucleotide pyrophosphatase/phosphodiesterase 2): biochemical pActivity 5.3
- FAAH (fatty acid amide hydrolase): biochemical pActivity 6.54
- LUXP: biochemical pActivity 5.22
- LUXQ: biochemical pActivity 5.22

Compound: PD182141
